# negative regulation of focal adhesion assembly

Organism: Rattus norvegicus
Source: Gene Ontology annotations
Aspect: biological process
Evidence codes: IDA direct assay; IEA electronic annotation; IMP mutant phenotype; ISO sequence orthology; ISS sequence or structural similarity

Any process that stops, prevents, or reduces the frequency, rate or extent of focal adhesion assembly, the establishment and maturation of focal adhesions.

Genes annotated directly (7):
- Apod (apolipoprotein D): involved in, ISS; ISO
- Capn2 (calpain 2): involved in, IEA
- Cul5 (cullin 5): involved in, ISS; ISO
- Fam107a (family with sequence similarity 107, member A): involved in, ISS; ISO
- Lrp1 (LDL receptor related protein 1): involved in, IMP PMID:20197276
- Mmp14 (matrix metallopeptidase 14): involved in, IDA PMID:15044209
- Src (SRC proto-oncogene, non-receptor tyrosine kinase): involved in, IMP PMID:21440892

Genes annotated directly: involved in, ISO (6):
- Rab40c (Rab40c, member RAS oncogene family)
- Clasp2 (cytoplasmic linker associated protein 2)
- Pten (phosphatase and tensin homolog)
- Dusp22 (dual specificity phosphatase 22)
- Dlc1 (DLC1 Rho GTPase activating protein)
- Acvrl1 (activin A receptor like type 1)

Genes annotated directly: involved in, IEA; ISO (7):
Arhgap6, Coro1c, Dmtn, Itgb1bp1, Phldb2, Rcc2, Rnf7

Identifier: GO:0051895
Synonyms: down regulation of focal adhesion formation; down-regulation of focal adhesion formation; downregulation of focal adhesion formation
Parent terms: is a negative regulation of cell-matrix adhesion; is a regulation of focal adhesion assembly; is a negative regulation of cell-substrate junction organization; is a negative regulation of cell junction assembly
Regulates: negatively regulates focal adhesion assembly
